MAPK1 (ERK2) Activation
Homo sapiens, Enrichr library Reactome Pathways 2024

Set type: genes taking part in a curated pathway
Resource: https://reactome.org/download-data

Genes (9):
- IL6ST (interleukin 6 cytokine family signal transducer)
- MAPK1 (mitogen-activated protein kinase 1)
- PTPN11 (protein tyrosine phosphatase non-receptor type 11)
- JAK1 (Janus kinase 1)
- IL6 (interleukin 6)
- JAK2 (Janus kinase 2)
- TYK2 (tyrosine kinase 2)
- IL6R (interleukin 6 receptor)
- MAP2K2 (mitogen-activated protein kinase kinase 2)
